# gluconeogenesis

Organism: Nakaseomyces glabratus CBS 138
Source: Gene Ontology annotations
Aspect: biological process
Evidence codes: IEA electronic annotation

The formation of glucose from noncarbohydrate precursors, such as pyruvate, amino acids and glycerol.

Genes annotated directly (2):
- PCK1 (phosphoenolpyruvate carboxykinase PCK1): acts upstream of or within, IEA
- PGI1 (glucose-6-phosphate isomerase): acts upstream of or within, IEA

Identifier: GO:0006094
Synonyms: glucose biosynthesis; glucose biosynthetic process
Parent terms: is a glucose metabolic process; is a hexose biosynthetic process
